Organism: Sus scrofa
Source: Gene Ontology annotations
Aspect: biological process
Evidence codes: IEA electronic annotation

Genes annotated directly (1):
- HAO1 (hydroxyacid oxidase 1): involved in, IEA

GO term: glycolate catabolic process
The chemical reactions and pathways resulting in the breakdown of glycolate, the anion of hydroxyethanoic acid (glycolic acid).
Identifier: GO:0046296
Synonyms: glycolate breakdown; glycolate catabolism; glycolate degradation
Parent terms: is a glycolate metabolic process; is a primary alcohol catabolic process; is a monocarboxylic acid catabolic process
